# NONHSAG011393

Organism: Homo sapiens
Source: miEAA, NPInter mature

microRNAs (2):
- hsa-miR-326
- hsa-miR-330-3p
